KRT36 (Homo sapiens): relations recorded in curated interaction databases

KRT36 interacts with ABI2 (IntAct/BioGRID) [PMID 32296183]; ABI3 (IntAct/BioGRID) [PMID 32296183]; AIMP2 (IntAct/BioGRID) [PMID 32296183]; AMOT (BioGRID) [PMID 32296183]; APP (BioGRID) [PMID 21832049]; BCAS2 (IntAct/BioGRID) [PMID 32296183]; C1orf216 (IntAct/BioGRID) [PMID 32296183]; CCBE1 (IntAct/BioGRID) [PMID 32296183]; CCHCR1 (IntAct/BioGRID) [PMID 32296183]; CDC23 (IntAct/BioGRID) [PMID 32296183]; CUL3 (IntAct/BioGRID) [PMID 21145461]; DMRT3 (IntAct/BioGRID) [PMID 32296183]; DNPEP (IntAct/BioGRID) [PMID 17353931]; ELF3 (IntAct) [PMID 17353931]; EPS15 (IntAct/BioGRID) [PMID 19380743]; ESR2 (IntAct) [PMID 25604459]; EXOC8 (IntAct/BioGRID) [PMID 32296183]; GEM (IntAct/BioGRID) [PMID 32296183]; GPS2 (IntAct/BioGRID) [PMID 32296183]; GRB2 (IntAct/BioGRID) [PMID 19380743]; HCK (IntAct/BioGRID) [PMID 32296183]; HEXIM1 (BioGRID) [PMID 29845934]; HGS (IntAct/BioGRID) [PMID 32296183]; HOXC8 (IntAct/BioGRID) [PMID 32296183]; KRT1 (IntAct/BioGRID) [PMID 32296183].
KRT36 interacts with KRT2 (IntAct/BioGRID) [PMID 32296183]; KRT3 (IntAct/BioGRID) [PMID 32296183]; KRT4 (IntAct/BioGRID) [PMID 32296183]; KRT6A (IntAct/BioGRID) [PMID 32296183]; KRT6C (IntAct/BioGRID) [PMID 32296183]; KRT73 (IntAct/BioGRID) [PMID 32296183]; KRT75 (IntAct/BioGRID) [PMID 32296183]; KRT76 (IntAct/BioGRID) [PMID 32296183]; KRT77 (IntAct/BioGRID) [PMID 32296183]; KRT78 (IntAct/BioGRID) [PMID 32296183]; KRT79 (IntAct/BioGRID) [PMID 32296183]; KRT8 (IntAct/BioGRID) [PMID 32296183]; KRT80 (IntAct/BioGRID) [PMID 32296183]; KRT85 (IntAct/BioGRID) [PMID 32296183]; KRT86 (IntAct/BioGRID) [PMID 32296183]; LYAR (IntAct) [PMID 17353931]; MAP3K1 (BioGRID) [PMID 25260751]; MYOZ1 (IntAct/BioGRID) [PMID 32296183]; MYOZ3 (IntAct/BioGRID) [PMID 32296183]; NEURL4 (IntAct) [PMID 29426014]; NLRP7 (BioGRID) [PMID 33838681]; OTUD4 (IntAct/BioGRID) [PMID 19615732]; PKN1 (IntAct/BioGRID) [PMID 32296183]; PLEKHN1 (IntAct/BioGRID) [PMID 32296183]; PPP1R18 (IntAct/BioGRID) [PMID 32296183].
KRT36 interacts with PSMB1 (IntAct/BioGRID) [PMID 32296183]; QARS1 (IntAct/BioGRID) [PMID 32296183]; RAB24 (IntAct) [PMID 20562859]; RESF1 (IntAct/BioGRID) [PMID 32296183]; RIBC1 (IntAct/BioGRID) [PMID 32296183]; SMURF1 (BioGRID) [PMID 20804422]; TMSB4X (IntAct/BioGRID) [PMID 32296183]; TRAF4 (IntAct/BioGRID) [PMID 32296183]; TSGA10IP (IntAct/BioGRID) [PMID 32296183]; TTC23 (IntAct/BioGRID) [PMID 32296183]; TTLL10 (IntAct/BioGRID) [PMID 32296183]; TWF2 (IntAct/BioGRID) [PMID 17353931]; TXLNA (IntAct/BioGRID) [PMID 32296183]; UBA1 (IntAct) [PMID 25260751]; UBE2N (IntAct) [PMID 25260751]; UBE2V1 (IntAct) [PMID 25260751]; USP8 (IntAct/BioGRID) [PMID 19615732]; ZNF414 (IntAct/BioGRID) [PMID 32296183]; ZNF785 (IntAct/BioGRID) [PMID 32296183].
KRT36 is in a complex with KRT86 (IntAct) [PMID 14681455, 26181054, 32296183].